DMRT3 (doublesex and mab-3 related transcription factor 3)
Homo sapiens, ChEA3 tissue library, liver

Content: genes co-expressed with the factor in samples of this tissue

Co-expressed genes (300):
CNTNAP5, DUX4L8, MAB21L2, SLC4A4, SLC12A2, SLC6A19, FAM171A1, MAPK15, NPBWR1, PTCHD3, B4GALNT3, ARRDC2, DUX4L51, RP11-848G14.5, RBFOX1, HMGB1P28, VN1R17P, C10orf120, SQSTM1P1, RP11-192B18.1, GS1-466O4.3, OR4K3, CLPTM1LP1, TRBV22-1, AC062016.3,
OR4C10P, RP11-183K14.1, PHKG1P4, NDUFA12P1, OR4C45, RP11-40H19.1, TRBV7-1, RP11-252C24.2, RP11-35D5.4, RP11-305A4.5, CTD-2062O1.1, LL22NC03-23C6.12, OR4A50P, KRTAP19-4, OR52R1, RP1-8B22.2, NUP58P1, RP11-15J23.1, CTC-499B15.1, RP11-617O8.1, RP5-884C9.3, SLC5A8, PIGPP3, CYCSP44, OR4C48P,
OR4A40P, ENSAP3, FRG2MP, RPL7P54, RP11-90P16.2, CST9LP1, SPATA31D3, SPO11, CTD-2325K12.1, SPATA31D4, OR10K2, PRAMEF30P, RFC5P1, RPS3AP30, PGAM1P13, UQCRC2P1, ELOCP32, ZNF736P1Y, RANP5, SNRPCP2, NXT1P1, HNRNPA1P1, AC018880.1, RP11-398A8.1, RP11-781E19.1,
NDUFS5P3, BNIP3P22, OR52P2P, TRAV24, KRT18P56, OR10G8, AC092638.2, EEF1B2P8, OR2A25, DPRXP7, EIF4A1P8, OR5J1P, MAGEA7P, GRXCR2, RPS15AP3, ITIH5, ELOCP3, OR10G7, RP11-68L18.2, SETP8, RPEP3, RP11-780M14.1, OR10G3, RP11-686D22.2, PRL,
COX6CP11, RP1-199H16.6, TOMM22P6, RP4-680D5.4, LL22NC03-24A12.8, RP11-329N22.2, ATF1P1, NRBF2P3, RP11-386B1.1, RP11-19N8.6, TEDDM2P, AHCYP4, STAT1, RP1-21P18.1, CTD-2324A24.2, KYNUP2, RPS10P21, OR5H8, ACTR3P3, RP11-580J4.1, OR10Q1, SSX14P, AC007394.3, RP11-521P1.1, IGKV1D-43,
RP1-197J16.1, RNASE8, MRPS16P2, MAGEB3, DPPA5P2, RPSAP7, RP11-128A6.3, CTC-523E23.10, ARL2BPP6, PPHLN1, RP11-138H8.4, CTB-60E11.11, LEUTX, ATP5F1AP4, AC018634.9, AC008984.6, TRBV14, H2BW1, SUMO2P13, RP11-59H1.1, AC005740.4, CTAGE1, LYLDT1, KCNH3, PITPNM3,
GAPDHP15, IFNWP5, RP11-83M16.1, AC006499.2, GCNT2P1, RP11-507D14.4, ZNF519P1, ARF4P1, CLUHP4, RP11-956A19.1, GOLGA2P3Y, RP11-69M1.3, EPPK1, CT45A7, RP11-206P5.2, LARP7P4, RP11-190A12.7, RP11-216P16.7, GUSBP10, CDC27P2, RHPN1, RP11-366L18.1, PGBDF, RP11-715J22.1, AC000077.2,
RP3-382I10.2, RP3-340B19.2, SLC4A3, HMGB1P11, RP11-2L13.1, LENEP, RPL17P40, RP11-700F16.2, RP11-736I10.2, Z95114.7, RP11-342L8.2, AC007064.29, CTD-2090I13.3, RP11-47F1.1, RP11-160H12.3, OR52H1, RP11-497H16.8, ANKRD30BP1, SNRPCP6, HERC2P11, RP11-1084J3.1, CLUHP6, MTND4LP26, RPSAP47, RP3-401D24.1,
CTD-2620I22.2, KRTAP8-1, RPL31P47, RP11-432M8.18, PPIL1P1, CASR, OGFOD1P1, OR13C2, RPS3AP12, RP5-903E17.2, HIGD2B, MEIOSIN, OR52B5P, RP6-186E3.1, CRIP1P3, CTD-2575K13.6, RPL23AP88, AC005300.5, GGT6, IGLV3-16, RPS18P13, VTI1BP1, GOLGA7B, RP11-57B24.2, SIGLECL1,
AC013267.1, AC107083.1, RP11-227D13.2, RP11-131J4.12, TXNDC2, ASS1P5, AC011406.2, KRTAP10-6, PKMP1, CRHR2, CTNND2, SPATA16, APOOP5, GPR21, RP1-228P16.7, C12orf42, RP1-136J15.1, AP003385.2, NUTF2P7, CLEC4C, LILRA4, BICC1, AWAT2, FGFR2, MTND5P21,
OR56A5, VN1R69P, RP11-453D21.1, ANKRD26P2, RP11-534L6.3, CDCP2, SPMIP7, TMEM63A, FGFR3, BTN1A1, RNFT1P3, AC104698.2, TRAV16, AC008155.2, MTCL1, RP11-46A10.8, WASF4P, NDUFB10P1, RP11-162A12.3, PPIAL4D, CTD-2557P19.4, PHKG1P2, RPL11P5, FZR1, RP4-597J3.1,
OR11Q1P, CLEC9A, IL18, XXBAC-BCX105D18.9, RP11-788A1.1, CTD-2290C23.1, AC004980.8, TRHR, RP11-458I7.1, HNF1B, KRTAP19-3, AP000619.5, OR13C5, TP53TG3B, SEC63P2, RP11-421K23.1, RP4-809F18.1, SMARCE1P2, THAP12P1, RP11-69M1.4, RP11-368M16.6, CXADRP2, RP11-554L12.2, BRI3BPP1, SPATA45
